# PMC3766006-1756-8722-6-62.pdf-4-ESR2 ESR2

Organism: Homo sapiens
Source: Enrichr library Rummagene transcription factors
Set type: gene sets mined from supplementary tables of open-access papers
Resource: https://rummagene.com/

Genes (24):
- EZH2 (enhancer of zeste 2 polycomb repressive complex 2 subunit)
- FAS (Fas cell surface death receptor)
- FCER2 (Fc epsilon receptor II)
- FCGR3A (Fc gamma receptor IIIa)
- FCGR3B (Fc gamma receptor IIIb)
- FGF2 (fibroblast growth factor 2)
- FHIT (fragile histidine triad diadenosine triphosphatase)
- FLT3 (fms related receptor tyrosine kinase 3)
- FSCN1 (fascin actin-bundling protein 1)
- GATA3 (GATA binding protein 3)
- GFAP (glial fibrillary acidic protein)
- GGT1 (gamma-glutamyltransferase 1)
- GGT2P (gamma-glutamyltransferase 2, pseudogene)
- GGT3P (gamma-glutamyltransferase 3 pseudogene)
- GGTLC1 (gamma-glutamyltransferase light chain 1)
- GGTLC2 (gamma-glutamyltransferase light chain 2)
- GGTLC3 (gamma-glutamyltransferase light chain family member 3)
- GHRL (ghrelin and obestatin prepropeptide)
- GPX1 (glutathione peroxidase 1)
- HMGB1 (high mobility group box 1)
- HP (haptoglobin)
- HPR (haptoglobin-related protein)
- HSPA1A (heat shock protein family A (Hsp70) member 1A)
- HSPA4 (heat shock protein family A (Hsp70) member 4)

Study: PMC3766006
